CDC42BPA (Homo sapiens): relations recorded in MSigDB transcription factor motif sets

CDC42BPA has its expression controlled by ESRRA; MEIS1; PITX2.